Organism: Bos taurus
Source: Gene Ontology annotations
Aspect: cellular component
Evidence codes: IEA electronic annotation; ISS sequence or structural similarity

Genes annotated directly (2):
- GMPPA: part of, IEA
- GMPPB: part of, IEA; ISS

GO term: GDP-mannose pyrophosphorylase complex
A protein complex capable of catalyzing the reaction of GTP and mannose-1-phosphate to form GDP-mannose. The complex is a homodimer in most bacteria and a heterodimer in most eukaryotes. In humans, it is composed of a catalytic beta subunit (GMPPB) and a regulatory alpha subunit (GMPPA).
Identifier: GO:0120508
Synonyms: GMPPA-GMPPB complex
Parent terms: is a transferase complex, transferring phosphorus-containing groups
